Sertoli cell
Danio rerio, FishEnrichr library Phenotype GeneRIF Predicted zscore

Set type: genes predicted for the term from their co-expression with genes already linked to it

Genes (52):
- crb2a (crumbs cell polarity complex component 2a)
- drc4 (dynein regulatory complex subunit 4)
- gsdf (gonadal somatic cell derived factor)
- foxn1 (forkhead box N1)
- cyp17a1 (cytochrome P450 family 17 subfamily A member 1)
- ift88 (intraflagellar transport 88 homolog)
- cfap53 (cilia and flagella associated protein 53)
- dnaaf4 (dynein axonemal assembly factor 4)
- kif17 (kinesin family member 17)
- daw1 (dynein assembly factor with WD repeats 1)
- bbs7 (Bardet-Biedl syndrome 7)
- odad3 (outer dynein arm docking complex subunit 3)
- musk (muscle, skeletal, receptor tyrosine kinase)
- stk36 (serine/threonine kinase 36 (fused homolog, Drosophila))
- amh (anti-Mullerian hormone)
- aldh1a2 (aldehyde dehydrogenase 1 family, member A2)
- cyp11a1.2 (cytochrome P450 family 11 subfamily A member 1, tandem duplicate 2)
- elavl2 (ELAV like RNA binding protein 2)
- ruvbl2 (RuvB-like AAA ATPase 2)
- sycp1 (synaptonemal complex protein 1)
- cftr (CF transmembrane conductance regulator)
- ttll3 (tubulin tyrosine ligase-like family, member 3)
- nphs1 (NPHS1 adhesion molecule, nephrin)
- foxj1a (forkhead box J1a)
- dmrt1 (doublesex and mab-3 related transcription factor 1)
- slc2a10 (solute carrier family 2 member 10)
- ift38 (intraflagellar transport 38)
- cdkl1 (cyclin dependent kinase like 1 (CDC2 related kinase))
- arl6 (ARF like GTPase 6)
- mespaa (mesoderm posterior aa)
- oc90 (otoconin 90)
- cyp11c1 (cytochrome P450, family 11, subfamily C, polypeptide 1)
- dzip1l (DAZ interacting zinc finger protein 1 like)
- myod1 (myogenic differentiation 1)
- ift56 (intraflagellar transport 56)
- cep72 (centrosomal protein 72)
- dnaaf11 (dynein axonemal assembly factor 11)
- piwil1 (piwi-like RNA-mediated gene silencing 1)
- sim1a (SIM bHLH transcription factor 1a)
- nptx2a (neuronal pentraxin 2a)
- fdx1b (ferredoxin 1b)
- hsp90aa1.2 (heat shock protein 90 alpha family class A member 1, tandem duplicate 2)
- cc2d2a (coiled-coil and C2 domain containing 2A)
- cetn4 (centrin 4)
- nek8 (NIMA-related kinase 8)
- mustn1a (musculoskeletal, embryonic nuclear protein 1a)
- cdx1b (caudal type homeobox 1 b)
- pgr (progesterone receptor)
- hsp70.3 (heat shock cognate 70-kd protein, tandem duplicate 3)
- prok2 (prokineticin 2)
- ahi1 (Abelson helper integration site 1)
- cfap298 (cilia and flagella associated protein 298)
